Set: STK35
Species: Homo sapiens
Database: Harmonizome dataset Pathway Commons Protein-Protein Interactions
Description: serine/threonine kinase 35. The protein encoded by this gene is a kinase that is predominantly found in the nucleus. However, it can interact with PDLIM1/CLP-36 in the cytoplasm and localize to actin stress fibers. The encoded protein may be a regulator of actin stress fibers in nonmuscle cells. [provided by RefSeq, Jul 2008] (NCBI Entrez Gene Database, 140901)
Link: http://www.ncbi.nlm.nih.gov/gene/140901
Set type: interacting protein
Association: protein-protein associations from low-throughput or high-throughput protein-protein interaction data
Measurement: association by data aggregation

Genes (7):
UBC, TGFBR1, BMPR1B, SMAD4, PDLIM1, SMURF1, ELAVL1
